Organism: Homo sapiens
Source: Probes & Drugs

Targets (16):
- PRKCA (protein kinase C alpha): biochemical pActivity 7.3
- PRKCD (protein kinase C delta): biochemical pActivity 7.3
- PRKCB (protein kinase C beta): biochemical pActivity 7.3
- PRKD1 (protein kinase D1): biochemical pActivity 7.3
- PRKD3 (protein kinase D3): biochemical pActivity 7.3
- SRC (SRC proto-oncogene, non-receptor tyrosine kinase): biochemical pActivity 6.1
- PRKACG (protein kinase cAMP-activated catalytic subunit gamma): biochemical pActivity 5.62
- PRKACA (protein kinase cAMP-activated catalytic subunit alpha): biochemical pActivity 5.62
- EGFR (epidermal growth factor receptor): biochemical pActivity 5.72
- PRKACB (protein kinase cAMP-activated catalytic subunit beta): biochemical pActivity 5.62
- PRKCE (protein kinase C epsilon): biochemical pActivity 7.3
- PRKCZ (protein kinase C zeta): biochemical pActivity 7.3
- PRKCG (protein kinase C gamma): biochemical pActivity 7.3
- PRKCQ (protein kinase C theta): biochemical pActivity 7.3
- PRKCH (protein kinase C eta): biochemical pActivity 7.3
- PRKCI (protein kinase C iota): biochemical pActivity 7.3

Compound: PKC 412
